# Esrrg (estrogen-related receptor gamma)

Organism: Mus musculus
Source: RegNetwork

Targets (31):
- Hlf (HLF transcription factor, PAR bZIP family)
- Pou5f1 (POU domain, class 5, transcription factor 1)
- Rarg (retinoic acid receptor, gamma)
- Nr2f6 (nuclear receptor subfamily 2, group F, member 6)
- Hnf4a (hepatic nuclear factor 4, alpha)
- Rorc (RAR-related orphan receptor gamma)
- Nr2c2ap (nuclear receptor 2C2-associated protein)
- Nr5a2 (nuclear receptor subfamily 5, group A, member 2)
- Nr4a1 (nuclear receptor subfamily 4, group A, member 1)
- Nr1d1 (nuclear receptor subfamily 1, group D, member 1)
- Nr5a1 (nuclear receptor subfamily 5, group A, member 1)
- Ppard (peroxisome proliferator activator receptor delta)
- Nr1h3 (nuclear receptor subfamily 1, group H, member 3)
- Nr1i2 (nuclear receptor subfamily 1, group I, member 2)
- Nrbf2 (nuclear receptor binding factor 2)
- Nr0b1 (nuclear receptor subfamily 0, group B, member 1)
- Nr2e1 (nuclear receptor subfamily 2, group E, member 1)
- Med1 (mediator complex subunit 1)
- Pparg (peroxisome proliferator activated receptor gamma)
- Rxrb (retinoid X receptor beta)
- Crebzf (CREB/ATF bZIP transcription factor)
- Esr2 (estrogen receptor 2 (beta))
- Rxra (retinoid X receptor alpha)
- Nr1h4 (nuclear receptor subfamily 1, group H, member 4)
- Nr1d2 (nuclear receptor subfamily 1, group D, member 2)
- Nr4a2 (nuclear receptor subfamily 4, group A, member 2)
- Thrb (thyroid hormone receptor beta)
- Vdr (vitamin D (1,25-dihydroxyvitamin D3) receptor)
- Nr1i3 (nuclear receptor subfamily 1, group I, member 3)
- Esrrb (estrogen related receptor, beta)
- Nr0b2 (nuclear receptor subfamily 0, group B, member 2)
